Organism: Mus musculus
Source: miEAA, TransmiR Transcription factors precursor

microRNAs (58):
- mmu-mir-12184
- mmu-mir-6349
- mmu-mir-3064
- mmu-let-7b
- mmu-mir-7687
- mmu-mir-148b
- mmu-mir-3073b
- mmu-mir-5623
- mmu-mir-6392
- mmu-mir-7240
- mmu-mir-7070
- mmu-mir-6972
- mmu-mir-28a
- mmu-mir-12196
- mmu-mir-101c
- mmu-mir-6969
- mmu-mir-292b
- mmu-mir-7684
- mmu-mir-7661
- mmu-mir-6917
- mmu-mir-6995
- mmu-mir-7042
- mmu-mir-103-1
- mmu-mir-3073a
- mmu-let-7c-2
- mmu-mir-6236
- mmu-mir-5121
- mmu-mir-130a
- mmu-mir-6993
- mmu-mir-455
- mmu-mir-5124a
- mmu-mir-148a
- mmu-mir-6415
- mmu-mir-3084-1
- mmu-mir-6965
- mmu-mir-7019
- mmu-mir-101a
- mmu-mir-7212
- mmu-mir-6930
- mmu-mir-12192
- mmu-mir-7043
- mmu-mir-7073
- mmu-mir-3968
- mmu-mir-483
- mmu-mir-290b
- mmu-mir-719
- mmu-mir-704
- mmu-mir-6715
- mmu-mir-12201
- mmu-mir-7650
- mmu-mir-3084-2
- mmu-mir-12198
- mmu-mir-6978
- mmu-mir-7015
- mmu-mir-5135
- mmu-mir-1948
- mmu-mir-6353
- mmu-mir-3105

microRNA set: Nfil3
